glutathione synthase complex
Nakaseomyces glabratus CBS 138, Gene Ontology annotations

A protein complex composed of two or more polypeptide subunits, and which possesses glutathione synthase activity (catalysis of the reaction: L-gamma-glutamyl-L-cysteine + ATP + glycine = ADP + glutathione + 2 H+ + phosphate). In eukaryotes, the complex is homodimeric, in E. coli glutathione synthase exists as a tetramer, and in S. pombe the complex exists as a homodimer or a heterotetramer.

Identifier: GO:0036087
Synonyms: glutathione synthetase complex
Parent terms: is a catalytic complex
Aspect: cellular component
Evidence codes: IEA electronic annotation

Genes annotated directly (1):
- GSH2 (glutathione synthase): part of, IEA
